Organism: Mus musculus
Source: RegNetwork

Targets (73):
- Adcy1 (adenylate cyclase 1)
- Adcy10 (adenylate cyclase 10)
- Adcy2 (adenylate cyclase 2)
- Adcy3 (adenylate cyclase 3)
- Adcy4 (adenylate cyclase 4)
- Adcy5 (adenylate cyclase 5)
- Adcy6 (adenylate cyclase 6)
- Adcy7 (adenylate cyclase 7)
- Adcy8 (adenylate cyclase 8)
- Adcy9 (adenylate cyclase 9)
- Ak3 (adenylate kinase 3)
- Bdp1 (B double prime 1, subunit of RNA polymerase III transcription initiation factor IIIB)
- Brf1 (BRF1, RNA polymerase III transcription initiation factor 90 kDa subunit)
- Brf2 (BRF2, RNA polymerase III transcription initiation factor 50kDa subunit)
- Crcp (calcitonin gene-related peptide-receptor component protein)
- Ctps1 (cytidine 5'-triphosphate synthase 1)
- Ctps2 (cytidine 5'-triphosphate synthase 2)
- Dkc1 (dyskeratosis congenita 1, dyskerin)
- Entpd1 (ectonucleoside triphosphate diphosphohydrolase 1)
- Entpd2 (ectonucleoside triphosphate diphosphohydrolase 2)
- Entpd3 (ectonucleoside triphosphate diphosphohydrolase 3)
- Entpd8 (ectonucleoside triphosphate diphosphohydrolase 8)
- Gch1 (GTP cyclohydrolase 1)
- Gtf3c1 (general transcription factor III C 1)
- Gtf3c3 (general transcription factor IIIC, polypeptide 3)
- Gtf3c4 (general transcription factor IIIC, polypeptide 4)
- Gucy1a1 (guanylate cyclase 1, soluble, alpha 1)
- Gucy1a2 (guanylate cyclase 1, soluble, alpha 2)
- Gucy1b1 (guanylate cyclase 1, soluble, beta 1)
- Gucy1b2 (guanylate cyclase 1, soluble, beta 2)
- Gucy2c (guanylate cyclase 2c)
- Gucy2d (guanylate cyclase 2d)
- Gucy2e (guanylate cyclase 2e)
- Gucy2f (guanylate cyclase 2f)
- Itpa (inosine triphosphatase (nucleoside triphosphate pyrophosphatase))
- Lzts1 (leucine zipper, putative tumor suppressor 1)
- Mocs1 (molybdenum cofactor synthesis 1)
- Nfib (nuclear factor I/B)
- Nip7 (NIP7, nucleolar pre-rRNA processing protein)
- Nme1 (NME/NM23 nucleoside diphosphate kinase 1)
- Nme2 (NME/NM23 nucleoside diphosphate kinase 2)
- Nme3 (NME/NM23 nucleoside diphosphate kinase 3)
- Nme4 (NME/NM23 nucleoside diphosphate kinase 4)
- Nme5 (NME/NM23 family member 5)
- Nme6 (NME/NM23 nucleoside diphosphate kinase 6)
- Nme7 (NME/NM23 family member 7)
- Npr1 (natriuretic peptide receptor 1)
- Npr2 (natriuretic peptide receptor 2)
- Ntpcr (nucleoside-triphosphatase, cancer-related)
- Nudt2 (nudix hydrolase 2)
- Pklr (pyruvate kinase liver and red blood cell)
- Pkm (pyruvate kinase, muscle)
- Pnpt1 (polyribonucleotide nucleotidyltransferase 1)
- Polr1c (polymerase (RNA) I polypeptide C)
- Polr2e (polymerase (RNA) II (DNA directed) polypeptide E)
- Polr2f (polymerase (RNA) II (DNA directed) polypeptide F)
- Polr2h (polymerase (RNA) II (DNA directed) polypeptide H)
- Polr2j (polymerase (RNA) II (DNA directed) polypeptide J)
- Polr2k (polymerase (RNA) II (DNA directed) polypeptide K)
- Polr2l (polymerase (RNA) II (DNA directed) polypeptide L)
- Polr3a (polymerase (RNA) III (DNA directed) polypeptide A)
- Polr3b (polymerase (RNA) III (DNA directed) polypeptide B)
- Polr3d (polymerase (RNA) III (DNA directed) polypeptide D)
- Polr3e (polymerase (RNA) III (DNA directed) polypeptide E)
- Polr3f (polymerase (RNA) III (DNA directed) polypeptide F)
- Polr3g (polymerase (RNA) III (DNA directed) polypeptide G)
- Polr3k (polymerase (RNA) III (DNA directed) polypeptide K)
- Snapc1 (small nuclear RNA activating complex, polypeptide 1)
- Snapc2 (small nuclear RNA activating complex, polypeptide 2)
- Snapc3 (small nuclear RNA activating complex, polypeptide 3)
- Ssb (small RNA binding exonuclease protection factor La)
- Tbp (TATA box binding protein)
- Zfp143 (zinc finger protein 143)

Regulator: Polr3h (polymerase (RNA) III (DNA directed) polypeptide H)
